# Naive memory B cell, Breast, Breast Cancer

Organism: Homo sapiens
Source: CellMarker 2.0
Tissue: Breast
Condition: Breast Cancer

Marker genes (2):
- CD38 (CD38 molecule): experiment (PMID 31408436)
- IgD: experiment (PMID 31408436)

Papers: Tumor infiltrating B-cells signal functional humoral immune responses in breast cancer. JCI insight 2019 (PMID 31408436)
